# rRNA modification

Organism: Canis lupus familiaris
Source: Gene Ontology annotations
Aspect: biological process
Evidence codes: IBA biological aspect of ancestor; IEA electronic annotation

The covalent alteration of one or more nucleotides within an rRNA molecule to produce an rRNA molecule with a sequence that differs from that coded genetically.

Genes annotated directly (1):
- MRM1 (mitochondrial rRNA methyltransferase 1): involved in, IBA; IEA

Genes annotated directly: involved in, IEA (6):
- METTL25B (methyltransferase like 25B)
- TFB1M (transcription factor B1, mitochondrial)
- LOC478072 (probable dimethyladenosine transferase)
- DIMT1 (DIM1 rRNA methyltransferase and ribosome maturation factor)
- NAT10 (N-acetyltransferase 10)
- TFB2M (transcription factor B2, mitochondrial)

Further genes annotated to more specific terms (24):
- RPUSD2 (RNA pseudouridine synthase domain containing 2)
- NSUN5 (NOP2/Sun RNA methyltransferase 5)
- NSUN3 (NOP2/Sun RNA methyltransferase 3)
- DKC1 (dyskerin pseudouridine synthase 1)
- ALG9 (ALG9 alpha-1,2-mannosyltransferase)
- ZCCHC4 (zinc finger CCHC-type containing 4)
- FBL (fibrillarin)
- NHP2 (NHP2 ribonucleoprotein)
- METTL16 (methyltransferase 16, RNA N6-adenosine)
- FBLL1 (fibrillarin like rRNA 2'-O-methyltransferase 1)
- RPUSD4 (RNA pseudouridine synthase D4)
- METTL5 (methyltransferase 5, N6-adenosine)
- RPUSD1 (RNA pseudouridine synthase domain containing 1)
- BUD23 (BUD23 rRNA methyltransferase and ribosome maturation factor)
- EMG1 (EMG1 N1-specific pseudouridine methyltransferase)
- FTSJ3 (FtsJ RNA 2'-O-methyltransferase 3)
- NOP2 (NOP2 nucleolar protein)
- TSR3 (TSR3 ribosome maturation factor)
- NOP10 (NOP10 ribonucleoprotein)
- MRM3 (mitochondrial rRNA methyltransferase 3)
- NSUN6 (NOP2/Sun RNA methyltransferase 6)
- TRMT112 (tRNA methyltransferase activator subunit 11-2)
- RPUSD3 (RNA pseudouridine synthase D3)
- METTL15 (methyltransferase like 15)

Identifier: GO:0000154
Parent terms: is a rRNA processing; is a RNA modification
Child terms with annotated genes: rRNA pseudouridine synthesis (8); rRNA methylation (21); rRNA acetylation (1)
